# Lung_Coldren06_110genes

Organism: Homo sapiens
Source: GeneSigDB
Tissue: Lung
Study organism: Human
Platform: Affymetrix human genome U133 (HG-U133A and HG-133B)
Source paper: PMID 16877703, TableS11

Table S1. Transcripts increased in gefitinib-resistant compared to gefitinib-sensitive NSCLC cell lines  Genes listed on this table all meet the stringent criteria (p < 0.001) for differential expression 

Genes (88):
- ACTR1A (actin related protein 1A)
- AD000671.1
- ADISSP (adipose secreted signaling protein)
- ALDH1A1 (aldehyde dehydrogenase 1 family member A1)
- ALDH1B1 (aldehyde dehydrogenase 1 family member B1)
- ARL3 (ARF like GTPase 3)
- ARMH3 (armadillo like helical domain containing 3)
- BMERB1 (bMERB domain containing 1)
- BMS1 (BMS1 ribosome biogenesis factor)
- BORCS7 (BLOC-1 related complex subunit 7)
- C18ORF21
- CDH2 (cadherin 2)
- CDK5RAP2 (CDK5 regulatory subunit associated protein 2)
- CEBPG (CCAAT enhancer binding protein gamma)
- COPRS (coordinator of PRMT5 and differentiation stimulator)
- COX15 (cytochrome c oxidase assembly factor COX15)
- CRTAP (cartilage associated protein)
- CSGALNACT2 (chondroitin sulfate N-acetylgalactosaminyltransferase 2)
- CTPS1 (CTP synthase 1)
- DLX1 (distal-less homeobox 1)
- DPH5 (diphthamide biosynthesis 5)
- DZIP1 (DAZ interacting zinc finger protein 1)
- FBXO30 (F-box protein 30)
- FSD1L (fibronectin type III and SPRY domain containing 1 like)
- GOT1 (glutamic-oxaloacetic transaminase 1)
- IARS1 (isoleucyl-tRNA synthetase 1)
- ID3 (inhibitor of DNA binding 3)
- IDE (insulin degrading enzyme)
- IKBIP (IKBKB interacting protein)
- ITPRIP (inositol 1,4,5-trisphosphate receptor interacting protein)
- JAM3 (junctional adhesion molecule 3)
- KCTD15 (potassium channel tetramerization domain containing 15)
- KLHL15 (kelch like family member 15)
- LIX1L (limb and CNS expressed 1 like)
- MAP1B (microtubule associated protein 1B)
- MDM4 (MDM4 regulator of p53)
- MFSD12 (major facilitator superfamily domain containing 12)
- MLLT11 (MLLT11 transcription factor 7 cofactor)
- NAA10 (N-alpha-acetyltransferase 10, NatA catalytic subunit)
- NAP1L1 (nucleosome assembly protein 1 like 1)
- NFKBIZ (NFKB inhibitor zeta)
- NOL8 (nucleolar protein 8)
- NSMAF (neutral sphingomyelinase activation associated factor)
- NXPE3 (neurexophilin and PC-esterase domain family member 3)
- OLFM1 (olfactomedin 1)
- P3H1 (prolyl 3-hydroxylase 1)
- PARVB (parvin beta)
- PCGF6 (polycomb group ring finger 6)
- PDCD11 (programmed cell death 11)
- PDHA1 (pyruvate dehydrogenase E1 subunit alpha 1)
- POLRMT (RNA polymerase mitochondrial)
- PPIF (peptidylprolyl isomerase F)
- PPP2R1B (protein phosphatase 2 scaffold subunit Abeta)
- PRELID1 (PRELI domain containing 1)
- PTPRG (protein tyrosine phosphatase receptor type G)
- QPCT (glutaminyl-peptide cyclotransferase)
- RABEPK (Rab9 effector protein with kelch motifs)
- RAD50 (RAD50 double strand break repair protein)
- RFK (riboflavin kinase)
- RFLNB (refilin B)
- RHOQ (ras homolog family member Q)
- RHOQP2 (ras homolog family member Q pseudogene 2)
- RP3-412A9.11
- SACS (sacsin molecular chaperone)
- SLC25A51 (solute carrier family 25 member 51)
- SLC39A14 (solute carrier family 39 member 14)
- SLC47A1 (solute carrier family 47 member 1)
- SLC7A1 (solute carrier family 7 member 1)
- SNORD80 (small nucleolar RNA, C/D box 80)
- SOX12 (SRY-box transcription factor 12)
- SRRT (serrate, RNA effector molecule)
- SUPV3L1 (Suv3 like RNA helicase)
- TAMM41 (TAM41 mitochondrial translocator assembly and maintenance homolog)
- TBL1X (transducin beta like 1 X-linked)
- TIMM50 (translocase of inner mitochondrial membrane 50)
- TMEM158 (transmembrane protein 158)
- TRAF5 (TNF receptor associated factor 5)
- TRMT1 (tRNA methyltransferase 1)
- TRNT1 (tRNA nucleotidyl transferase 1)
- TTL (tubulin tyrosine ligase)
- TUB (TUB bipartite transcription factor)
- TWNK (twinkle mtDNA helicase)
- UBA2 (ubiquitin like modifier activating enzyme 2)
- UBE2M (ubiquitin conjugating enzyme E2 M)
- UCHL1 (ubiquitin C-terminal hydrolase L1)
- USP36 (ubiquitin specific peptidase 36)
- WDR62 (WD repeat domain 62)
- ZEB1 (zinc finger E-box binding homeobox 1)
